# resistance to chemicals: decreased (epothilone)

Organism: Saccharomyces cerevisiae S288C
Source: Saccharomyces Genome Database phenotype annotations

Genes whose perturbation gives this phenotype (107):
- TCM62 (Tcm62p): null, homozygous diploid, systematic mutation set PMID:24360837
- GPI14 (glycosylphosphatidylinositol-alpha 1,4 mannosyltransferase I): null, heterozygous diploid, systematic mutation set PMID:24360837
- JEM1 (Jem1p): null, homozygous diploid, systematic mutation set PMID:24360837
- VOA1 (Voa1p): null, homozygous diploid, systematic mutation set PMID:24360837
- SWC3 (Swc3p): null, homozygous diploid, systematic mutation set PMID:24360837
- IRC15 (Irc15p): null, homozygous diploid, systematic mutation set PMID:24360837
- BBP1 (Bbp1p): null, heterozygous diploid, systematic mutation set PMID:24360837
- BFR1 (Bfr1p): null, homozygous diploid, systematic mutation set PMID:24360837
- MAD2 (spindle checkpoint protein MAD2): null, homozygous diploid, systematic mutation set PMID:24360837
- NUP85 (Nup85p): null, heterozygous diploid, systematic mutation set PMID:24360837
- LRS4 (Lrs4p): null, homozygous diploid, systematic mutation set PMID:24360837
- RGI2 (Rgi2p): null, homozygous diploid, systematic mutation set PMID:24360837
- PAC11 (dynein intermediate chain): null, homozygous diploid, systematic mutation set PMID:24360837
- RPL32 (60S ribosomal protein eL32 RPL32): null, heterozygous diploid, systematic mutation set PMID:24360837
- DFP4 (DUP240 family protein): null, homozygous diploid, systematic mutation set PMID:24360837
- CIN8 (kinesin motor protein CIN8): null, homozygous diploid, systematic mutation set PMID:24360837
- APN1 (DNA-(apurinic or apyrimidinic site) lyase APN1): null, homozygous diploid, systematic mutation set PMID:24360837
- FUN12 (translation initiation factor eIF5B): null, heterozygous diploid, systematic mutation set PMID:24360837
- CHL1 (DNA helicase): null, homozygous diploid, systematic mutation set PMID:24360837
- TUB2 (beta-tubulin): null, heterozygous diploid, systematic mutation set PMID:24360837
- UBP14 (ubiquitin-specific protease UBP14): null, homozygous diploid, systematic mutation set PMID:24360837
- KAR3 (Kar3p): null, heterozygous diploid, systematic mutation set PMID:24360837
- BIK1 (Bik1p): null, homozygous diploid, systematic mutation set PMID:24360837
- DAD2 (Dad2p): null, heterozygous diploid, systematic mutation set PMID:24360837
- NDC80 (kinetochore-associated Ndc80 complex subunit NDC80): null, heterozygous diploid, systematic mutation set PMID:24360837
- NUM1 (Num1p): null, homozygous diploid, systematic mutation set PMID:24360837
- YIM1 (Yim1p): null, homozygous diploid, systematic mutation set PMID:24360837
- RBL2 (Rbl2p): null, homozygous diploid, systematic mutation set PMID:24360837
- PAC2 (Pac2p): null, heterozygous diploid, systematic mutation set PMID:24360837; null, homozygous diploid, systematic mutation set PMID:24360837
- DYN1 (dynein heavy chain): null, homozygous diploid, systematic mutation set PMID:24360837
- CTF3 (Ctf3p): null, homozygous diploid, systematic mutation set PMID:24360837
- YGL217C: null, heterozygous diploid, systematic mutation set PMID:24360837; null, homozygous diploid, systematic mutation set PMID:24360837
- SOP4 (Sop4p): null, homozygous diploid, systematic mutation set PMID:24360837
- SIN3 (transcriptional regulator SIN3): null, homozygous diploid, systematic mutation set PMID:24360837
- PSP2 (Psp2p): null, homozygous diploid, systematic mutation set PMID:24360837
- SPC72 (gamma-tubulin complex subunit SPC72): null, homozygous diploid, systematic mutation set PMID:24360837
- PTR2 (Ptr2p): null, homozygous diploid, systematic mutation set PMID:24360837
- KAR9 (Kar9p): null, homozygous diploid, systematic mutation set PMID:24360837
- SNL1 (Snl1p): null, heterozygous diploid, systematic mutation set PMID:24360837
- CUE1 (Cue1p): null, homozygous diploid, systematic mutation set PMID:24360837
- KIP2 (Kip2p): null, homozygous diploid, systematic mutation set PMID:24360837
- SAC3 (Sac3p): null, homozygous diploid, systematic mutation set PMID:24360837
- VTC1 (Vtc1p): null, homozygous diploid, systematic mutation set PMID:24360837
- MCM22 (Mcm22p): null, homozygous diploid, systematic mutation set PMID:24360837
- JNM1 (Jnm1p): null, homozygous diploid, systematic mutation set PMID:24360837
- APM2 (Apm2p): null, heterozygous diploid, systematic mutation set PMID:24360837
- KIP3 (tubulin-dependent ATPase KIP3): null, heterozygous diploid, systematic mutation set PMID:24360837; null, homozygous diploid, systematic mutation set PMID:24360837
- WSC2 (Wsc2p): null, homozygous diploid, systematic mutation set PMID:24360837
- MCM21 (Mcm21p): null, homozygous diploid, systematic mutation set PMID:24360837
- CIN2 (GTPase-activating protein CIN2): null, homozygous diploid, systematic mutation set PMID:24360837
- MAD3 (Mad3p): null, homozygous diploid, systematic mutation set PMID:24360837
- TIM12 (Tim12p): null, heterozygous diploid, systematic mutation set PMID:24360837
- LDB16 (Ldb16p): null, homozygous diploid, systematic mutation set PMID:24360837
- YBR027C (uncharacterized protein): null, homozygous diploid, systematic mutation set PMID:24360837
- PFK26 (6-phosphofructo-2-kinase): null, heterozygous diploid, systematic mutation set PMID:24360837; null, homozygous diploid, systematic mutation set PMID:24360837
- CHL4 (Chl4p): null, homozygous diploid, systematic mutation set PMID:24360837
- CKA1 (casein kinase 2 catalytic subunit CKA1): null, homozygous diploid, systematic mutation set PMID:24360837
- AYR1 (acylglycerone-phosphate reductase): null, homozygous diploid, systematic mutation set PMID:24360837
- SHE1 (She1p): null, homozygous diploid, systematic mutation set PMID:24360837
- CIK1 (Cik1p): null, heterozygous diploid, systematic mutation set PMID:24360837
- VIK1 (Vik1p): null, homozygous diploid, systematic mutation set PMID:24360837
- GCD10 (tRNA 1-methyladenosine methyltransferase subunit GCD10): null, heterozygous diploid, systematic mutation set PMID:24360837
- TUB4 (gamma-tubulin): null, heterozygous diploid, systematic mutation set PMID:24360837
- NOP56 (snoRNP complex protein NOP56): null, homozygous diploid, systematic mutation set PMID:24360837
- MSN5 (karyopherin MSN5): null, heterozygous diploid, systematic mutation set PMID:24360837
- OSH3 (oxysterol-binding protein related protein OSH3): null, homozygous diploid, systematic mutation set PMID:24360837
- STU2 (Stu2p): null, heterozygous diploid, systematic mutation set PMID:24360837
- CTF19 (Ctf19p): null, homozygous diploid, systematic mutation set PMID:24360837
- YJR142W (uncharacterized protein): null, homozygous diploid, systematic mutation set PMID:24360837
- MAS2 (mitochondrial-processing protease subunit alpha): null, heterozygous diploid, systematic mutation set PMID:24360837
- YDR290W: null, homozygous diploid, systematic mutation set PMID:24360837
- NIP100 (Nip100p): null, homozygous diploid, systematic mutation set PMID:24360837
- SAC7 (GTPase-activating protein SAC7): null, homozygous diploid, systematic mutation set PMID:24360837
- DAL82 (Dal82p): null, homozygous diploid, systematic mutation set PMID:24360837
- POT1 (acetyl-CoA C-acyltransferase): null, homozygous diploid, systematic mutation set PMID:24360837
- MRX15 (Mrx15p): null, homozygous diploid, systematic mutation set PMID:24360837
- GPM2 (phosphoglycerate mutase family protein GPM2): null, homozygous diploid, systematic mutation set PMID:24360837
- ACT1 (actin): null, heterozygous diploid, systematic mutation set PMID:24360837
- RPN10 (proteasome regulatory particle base subunit RPN10): null, homozygous diploid, systematic mutation set PMID:24360837
- VPS13 (membrane morphogenesis protein VPS13): null, homozygous diploid, systematic mutation set PMID:24360837
- KAP95 (karyopherin beta): null, heterozygous diploid, systematic mutation set PMID:24360837
- DYN3 (dynein light intermediate chain): null, homozygous diploid, systematic mutation set PMID:24360837
- YDR149C: null, homozygous diploid, systematic mutation set PMID:24360837
- LTE1 (mitotic regulator LTE1): null, homozygous diploid, systematic mutation set PMID:24360837
- IML3 (Iml3p): null, homozygous diploid, systematic mutation set PMID:24360837
- VPS71 (Vps71p): null, homozygous diploid, systematic mutation set PMID:24360837
- TUB3 (alpha-tubulin TUB3): null, heterozygous diploid, systematic mutation set PMID:24360837; null, homozygous diploid, systematic mutation set PMID:24360837
- DYN2 (dynein light chain): null, homozygous diploid, systematic mutation set PMID:24360837
- HXT12 (pseudo): null, homozygous diploid, systematic mutation set PMID:24360837
- BFA1 (Bfa1p): null, homozygous diploid, systematic mutation set PMID:24360837
- SLM1 (phosphatidylinositol 4,5-bisphosphate-binding protein): null, heterozygous diploid, systematic mutation set PMID:24360837
- NET1 (Net1p): null, heterozygous diploid, systematic mutation set PMID:24360837
- MMF1 (isoleucine biosynthesis protein MMF1): null, heterozygous diploid, systematic mutation set PMID:24360837
- MCM16 (Mcm16p): null, homozygous diploid, systematic mutation set PMID:24360837
- SLK19 (Slk19p): null, heterozygous diploid, systematic mutation set PMID:24360837; null, homozygous diploid, systematic mutation set PMID:24360837
- MIG2 (Mig2p): null, heterozygous diploid, systematic mutation set PMID:24360837
- ARP1 (actin-related protein 1): null, homozygous diploid, systematic mutation set PMID:24360837
- RBK1 (putative ribokinase): null, heterozygous diploid, systematic mutation set PMID:24360837
- MAD1 (coiled-coil domain-containing protein MAD1): null, homozygous diploid, systematic mutation set PMID:24360837
- SPC34 (Spc34p): null, heterozygous diploid, systematic mutation set PMID:24360837
- GLC8 (PP1-complex regulatory subunit GLC8): null, homozygous diploid, systematic mutation set PMID:24360837
- SWR1 (chromatin-remodeling protein SWR1): null, homozygous diploid, systematic mutation set PMID:24360837
- PSY4 (Psy4p): null, homozygous diploid, systematic mutation set PMID:24360837
- SRP1 (karyopherin alpha): null, heterozygous diploid, systematic mutation set PMID:24360837
- CTH1 (putative mRNA-binding protein CTH1): null, heterozygous diploid, systematic mutation set PMID:24360837
- CDH1 (Cdh1p): null, homozygous diploid, systematic mutation set PMID:24360837
- IDP1 (isocitrate dehydrogenase (NADP(+)) IDP1): null, homozygous diploid, systematic mutation set PMID:24360837

Parent terms: is a resistance to chemicals: decreased
